# Motor delay

Organism: Homo sapiens
Source: DisGeNET, all sources
Class: Finding

Score 0.3 or more (3):
- PAX7 (paired box 7)
- MED13 (mediator complex subunit 13)
- MED12L (mediator complex subunit 12L)

Score 0.1 to 0.3 (381):
ACADSB, ACAT1, ACTA1, AHCY, BIN1, ARCN1, ASAH1, ATP1A3, ATP2B3, ATP6V1A, ATP6V1E1, AUH, BBS1, BMPR1A, CDC6, CHAT, CHKB, CHRNA1, CHRNE, CLCNKA, CLCNKB, COL2A1, COL6A1, COL6A2, COL6A3,
COL12A1, COL13A1, COX6B1, COX8A, COX10, CRAT, CSTB, CTBP1, CTNNB1, CYP27A1, CYP27B1, DAG1, DARS1, DCX, DES, DMD, SARDH, DYNC1H1, DYNC1I2, DNM2, DPAGT1, DPYD, EGR2, EXT2, EXTL3,
FBN1, FBN2, FKTN, FGFR3, FGFR2, FOXG1, FLNA, GAA, GBA1, GCK, GFPT1, GHR, GJB1, GLE1, GRIA3, GRIK2, GRIN2B, GRM1, GTF2E2, HADHA, HADHB, HADH, HELLS, HNMT, HPRT1,
NDST1, IGF1, IGF1R, IGF2, INS, PDX1, SNHG14, ITGA7, ITPR1, KCNA1, KCNA4, KCNC3, KCNJ11, LAMA2, LMNA, MECP2, MEF2C, MMP13, MPZ, MT-TN, MT-TS1, MT-TW, MYH3, MYL1, MYL2,
MYO7A, MYO9A, NDN, NEB, NEFL, NFIX, NONO, NOTCH3, PNP, NRAS, OPA1, PAK1, PBX1, PCBD1, PDK3, PHKA2, PHKG2, PIGC, PLAGL1, PLEC, PLOD1, PMP22, PRPS1, PSMD12, PTCH1,
PTEN, PTPN11, PTS, ALDH18A1, RAC1, REV3L, RIT1, RORA, RPS6KA3, RPS23, CLIP1, RYR1, SARS1, ATXN7, SCN1A, SCN4A, SCN8A, SCN9A, SCO1, SDHA, SDHB, SDHD, ST3GAL3, SLC1A3, SLC6A8,
SLC9A1, SLC18A3, SLC25A1, SNAP25, SNRPN, SOX5, SPARC, SPR, STAT3, ABCC8, SURF1, VAMP1, TAFAZZIN, TCF4, TH, NKX2-1, TK2, TNNT1, TPM2, TPM3, TRIO, TSHR, TTN, UBE3A, VDR,
EZR, ZNF711, MKRN3, BSND, TUBA1A, ALDH5A1, TUSC3, NAA10, LTBP4, CUL4B, PRSS12, AP3B1, PRKRA, PTCH2, CRADD, MPDZ, TNFRSF11A, SYNGAP1, MCM3AP, MTMR2, HERC2, CTDP1, ARHGEF2, HACD1, LARGE1,
AIMP1, TRIP11, TRIP4, LONP1, MED23, EIF2AK3, CHST3, ADAMTS2, TECR, PREPL, ZNF592, PUM1, RUBCN, ZEB2, ZBTB24, RBM8A, MED12, SLC12A6, SCO2, USH1C, MKRN3-AS1, ATP6AP2, COQ7, SPEG, KLHL41,
WARS2, MICU1, TUBB4A, COG5, CIB2, POMT1, KDM5B, PDE10A, MAPRE2, TLK2, LIAS, MAN1B1, SCN11A, PNKP, FASTKD2, NT5C2, KDM1A, TNIK, SPART, PLXND1, MLC1, AGTPBP1, BICD2, DMXL2, WASHC4,
SYNE1, MED13L, EXOSC2, KAT6B, ATP6V0A2, FRRS1L, NPAP1, COG4, SETBP1, HIBCH, COQ2, PGAP2, DCPS, GMPPB, POMT2, SMARCAL1, SLC45A1, KCNK4, GMNN, ATL1, IFT52, CRBN, TACO1, RSRC1, SUFU,
WWOX, INPP5K, MAP3K20, ADA2, GDAP1, TMCO1, MAGEL2, SAMD9, CC2D1A, QRICH1, BCOR, NSUN2, FKBP14, MTPAP, MSTO1, DARS2, LINS1, TRPV6, TENT5A, POMGNT1, IARS2, AGK, MBD5, LMOD3, FMN2,
HYMAI, FERRY3, PNPLA2, GJC2, SELENON, SCYL1, PRR12, PCDH19, ALS2, PRX, EPG5, TRPV4, SLC5A7, PIEZO2, MTMR14, KLC2, PCDH15, MBOAT7, FKRP, FA2H, SH3TC2, SRD5A3, FBXO31, ZC3H14, PGAP1,
EDC3, NAA15, LMAN2L, MED25, TRAPPC9, POMK, COA8, MEGF10, NKX6-2, MYPN, HYCC1, WDR73, COX14, SHANK3, ALG2, GFM1, UBE3B, RSPRY1, TRMT10A, FDX2, CHST14, CYP2U1, COX20, CYP2R1, SP7,
FGD4, EARS2, METTL23, CANT1, SYT2, KLHL40, HGSNAT, PWAR1, B3GALNT2, VPS13B, ARID2, ALG14, TUBB, HEPACAM, STAC3, ZDHHC24, ASPM, LAMA1, SNORD115-1, ZFP57, TUBB2B, PTPRQ, KIF7, AGRN, MYMK,
KBTBD13, SDHAF1, CRPPA, PWRN1, SNORD116-1, PET100

UMLS: C1854301
